Organism: Homo sapiens
Source: Enrichr library DisGeNET
Set type: genes associated with a disease
Resource: https://www.disgenet.org

Genes (31):
FOXE1, SLC12A3, RREB1, ZNF763, SALL4, ZNF569, GALNT3, BRD2, UBE2V1, COA1, CHD2, TP53, MBD2, PEDS1, FAM124B, CHD7, ZNF385B, ZNF436, ZNF629, GLUD1, KMT2D, ZNF253, MTG1, LEP, PEDS1-UBE2V1,
KDM2B, SOX2, TCHP, NR0B1, SEMA3E, CHD8

Set: CHARGE Syndrome
